large penis
Mus musculus, Mouse Genome Informatics, Mammalian Phenotype annotations of single-gene genotypes

enlarged size of the organ of copulation and urination in the male

Identifier: MP:0003599
Synonyms: increased penis size; macropenis; macrophallus
Parent terms: is a abnormal penis morphology

Genes whose perturbation gives this phenotype (2):
- Inhba (inhibin beta-A): Inhba<tm2Zuk>/Inhba<tm2Zuk> PMID:10932194; Inhba<tm1Zuk>/Inhba<tm2Zuk> PMID:10932194
- Sgta (small glutamine-rich tetratricopeptide repeat (TPR)-containing, alpha): Sgta<tm1.1Drmcr>/Sgta<tm1.1Drmcr> PMID:27358191; Sgta<tm1.1Drmcr>/Sgta<+> PMID:27358191
